Organism: Homo sapiens
Source: Alliance of Genome Resources disease annotations
Evidence codes: IAGP association of genotype and phenotype

Associated genes (1):
- SLC34A1 (solute carrier family 34 member 1): implicated, IAGP

Disease: Fanconi renotubular syndrome 2
A Fanconi syndrome that has material basis in homozygous mutation in the SLC34A1 gene on chromosome 5q35.
Identifier: DOID:0080758
Synonyms: FRTS2
Parent terms: is a autosomal recessive disease; is a Fanconi syndrome
